# NONHSAG002028

Organism: Homo sapiens
Source: miEAA, NPInter mature

microRNAs (16):
- hsa-miR-130a-3p
- hsa-miR-130b-3p
- hsa-miR-155-3p
- hsa-miR-301a-3p
- hsa-miR-301b-3p
- hsa-miR-320b
- hsa-miR-320c
- hsa-miR-320d
- hsa-miR-365a-3p
- hsa-miR-365b-3p
- hsa-miR-3666
- hsa-miR-409-5p
- hsa-miR-410-3p
- hsa-miR-4295
- hsa-miR-4429
- hsa-miR-454-3p
